Heat intolerance
Homo sapiens, Human Phenotype Ontology gene annotations

The inability to maintain a comfortable body temperature in warm or hot weather.

Identifier: HP:0002046
Synonyms: Intolerance to heat and fevers
Parent terms: is a Abnormality of temperature regulation

Genes with this phenotype in their diseases (36):
- SHANK3 (SH3 and multiple ankyrin repeat domains 3): Phelan-McDermid syndrome (OMIM:606232, frequent)
- SDR9C7 (short chain dehydrogenase/reductase family 9C member 7): Lamellar ichthyosis (ORPHA:313, very frequent)
- OCA2 (OCA2 melanosomal transmembrane protein): Angelman syndrome due to maternal 15q11q13 deletion (ORPHA:98794, occasional)
- ZMYM3 (zinc finger MYM-type containing 3): intellectual developmental disorder, X-linked 112 (OMIM:301111, 1/1)
- ALOX12B (arachidonate 12-lipoxygenase, 12R type): Lamellar ichthyosis (ORPHA:313, very frequent)
- RNU2-2 (RNA, U2 small nuclear 2): developmental and epileptic encephalopathy 119 (OMIM:621304, 1/1)
- TGM1 (transglutaminase 1): Lamellar ichthyosis (ORPHA:313, very frequent)
- ITPR2 (inositol 1,4,5-trisphosphate receptor type 2): isolated anhidrosis with normal sweat glands (OMIM:106190, 5/5)
- ABCA12 (ATP binding cassette subfamily A member 12): Lamellar ichthyosis (ORPHA:313, very frequent)
- MAP2K1 (mitogen-activated protein kinase kinase 1): cardiofaciocutaneous syndrome 3 (OMIM:615279, 3/3)
- EDAR (ectodysplasin A receptor): ectodermal dysplasia 10A, hypohidrotic/hair/nail type, autosomal dominant (OMIM:129490, 1/10); ectodermal dysplasia 10B, hypohidrotic/hair/tooth type, autosomal recessive (OMIM:224900, 1/1)
- ALOXE3 (arachidonate epidermal lipoxygenase 3): autosomal recessive congenital ichthyosis 3 (OMIM:606545, 1/3); Lamellar ichthyosis (ORPHA:313, very frequent)
- EDA (ectodysplasin A): X-linked hypohidrotic ectodermal dysplasia (OMIM:305100)
- HNRNPK (heterogeneous nuclear ribonucleoprotein K): Neurodevelopmental disorder-craniofacial dysmorphism-cardiac defect-skeletal anomalies syndrome due to 9q21.3 microdeletion (ORPHA:352665, occasional); Neurodevelopmental disorder-craniofacial dysmorphism-cardiac defect-skeletal anomalies syndrome due to a point mutation (ORPHA:453504, occasional)
- NFKBIA (NFKB inhibitor alpha): ectodermal dysplasia and immunodeficiency 2 (OMIM:612132)
- MAP2K2 (mitogen-activated protein kinase kinase 2): cardiofaciocutaneous syndrome 4 (OMIM:615280, 1/1)
- EDARADD (EDAR associated via death domain): ectodermal dysplasia 10A, hypohidrotic/hair/nail type, autosomal dominant (OMIM:129490, 1/10); ectodermal dysplasia 10B, hypohidrotic/hair/tooth type, autosomal recessive (OMIM:224900, 1/1)
- MBTPS2 (membrane bound transcription factor peptidase, site 2): Ichthyosis follicularis-alopecia-photophobia syndrome (ORPHA:2273, frequent)
- LBX1 (ladybird homeobox 1): central hypoventilation syndrome, congenital, 3 (OMIM:619483, 2/2)
- ORAI1 (ORAI calcium release-activated calcium modulator 1): combined immunodeficiency due to ORAI1 deficiency (OMIM:612782)
- NECTIN4 (nectin cell adhesion molecule 4): ectodermal dysplasia-syndactyly syndrome 1 (OMIM:613573, occasional)
- LIPN (lipase family member N): Lamellar ichthyosis (ORPHA:313, very frequent)
- LDHA (lactate dehydrogenase A): Glycogen storage disease due to lactate dehydrogenase M-subunit deficiency (ORPHA:284426, occasional)
- CYP4F22 (cytochrome P450 family 4 subfamily F member 22): Lamellar ichthyosis (ORPHA:313, very frequent)
- POGLUT1 (protein O-glucosyltransferase 1): Dowling-Degos disease (ORPHA:79145, occasional)
- CLDN10 (claudin 10): HELIX syndrome (OMIM:617671)
- PSENEN (presenilin enhancer, gamma-secretase subunit): Dowling-Degos disease (ORPHA:79145, occasional)
- ASPRV1 (aspartic peptidase retroviral like 1): Lamellar ichthyosis (ORPHA:313, very frequent)
- UBE3A (ubiquitin protein ligase E3A): Angelman syndrome due to maternal 15q11q13 deletion (ORPHA:98794, occasional); Angelman syndrome due to paternal uniparental disomy of chromosome 15 (ORPHA:98795, occasional); Angelman syndrome due to a point mutation (ORPHA:411511, occasional)
- SULT2B1 (sulfotransferase family 2B member 1): Lamellar ichthyosis (ORPHA:313, very frequent)
- KRT5 (keratin 5): Dowling-Degos disease (ORPHA:79145, occasional); Localized epidermolysis bullosa simplex (ORPHA:79400, frequent)
- KRT14 (keratin 14): Localized epidermolysis bullosa simplex (ORPHA:79400, frequent); Naegeli-Franceschetti-Jadassohn syndrome (OMIM:161000); Naegeli-Franceschetti-Jadassohn syndrome (ORPHA:69087, frequent)
- NIPAL4 (NIPA like domain containing 4): Lamellar ichthyosis (ORPHA:313, very frequent)
- GLA (galactosidase alpha): Fabry disease (ORPHA:324, frequent)
- POFUT1 (protein O-fucosyltransferase 1): Dowling-Degos disease (ORPHA:79145, occasional)
- PI4K2A (phosphatidylinositol 4-kinase type 2 alpha): neurodevelopmental disorder with hyperkinetic movements, seizures, and structural brain abnormalities (OMIM:620732, 2/2)

Genes in whose patients this phenotype was looked for and not seen (1):
- EDA : tooth agenesis, selective, X-linked, 1 (OMIM:313500, 0/5)
